Organism: Gallus gallus
Source: Gene Ontology annotations
Aspect: biological process
Evidence codes: IEA electronic annotation; ISS sequence or structural similarity

Genes annotated directly (4):
- SLC6A4 (solute carrier family 6 member 4): involved in, IEA
- PAFAH1B1 (platelet activating factor acetylhydrolase 1b regulatory subunit 1): involved in, IEA
- CTNNA2 (catenin alpha 2): involved in, ISS
- VPS51 (VPS51 subunit of GARP complex): involved in, IEA

Further genes annotated to more specific terms (1):
- SMO (smoothened, frizzled class receptor)

GO term: brain morphogenesis
The process in which the anatomical structures of the brain are generated and organized. The brain is one of the two components of the central nervous system and is the center of thought and emotion. It is responsible for the coordination and control of bodily activities and the interpretation of information from the senses (sight, hearing, smell, etc.).
Identifier: GO:0048854
Parent terms: is a animal organ morphogenesis; part of brain development
Child terms with annotated genes: forebrain morphogenesis (1)
